Organism: Mus musculus
Source: Alliance of Genome Resources curated wild-type expression
Aspect: anatomical structure

Genes expressed here (3):
- Erbb4 (erb-b2 receptor tyrosine kinase 4): (TS16, RNA in situ) PMID:10588865
- Pax2 (paired box 2): (TS15, RNA in situ) PMID:15053978
- Pcp4l1 (Purkinje cell protein 4-like 1): (TS15, RNA in situ) PMID:15053978

Further genes annotated to more specific terms (5):
- Crabp1 (cellular retinoic acid binding protein I)
- En2 (engrailed 2)
- Tubb3 (tubulin, beta 3 class III)
- Dscam (DS cell adhesion molecule)
- Fgf15 (fibroblast growth factor 15)

Structure: rhombomere 1 roof plate
Identifier: EMAPA:16483
Parent terms: is a rhombomere roof plate; part of rhombomere 1
Child terms with annotated genes: cerebellar plate (5)
